Set: H3K4me1_G1E_mm9_2 (part 3 of 3)
Species: Mus musculus (genes given as human orthologs)
Database: Harmonizome dataset ENCODE Histone Modification Site Profiles
Set type: histone modification site profile
Association: gene-histone modification site profile associations by modification of histone near gene in cell line
Measurement: histone DNA-binding by ChIP-seq

Genes, continued:
CBLC, SSBP4, RGS7BP, PLEKHS1, ESS2, SNX14, SMAD5, SNX21, RABEP1, LXN, NUP160, CCSAP, GCFC2, CISD1, TRIM2, GTF2H5, MIR340, NDUFS5, ARL5B, NATD1, CAMK2N2, IL27, WSB1, SLC2A5, CROT,
AK1, PPIL6, TMEM184B, CLCN7, GMCL1, RIC8B, COA7, TXNDC5, FOXRED2, LRRC59, LUC7L3, SURF4, XYLB, CA14, MPND, PPM1D, VMA12, DIP2B, SH2D3C, REC8, RPAP2, RNFT1, TMEM18, ADORA3, SMPD5,
HSPA4L, NUS1, VPS54, STING1, MAMDC4, SLC39A8, RPP14, FAM227A, TMEM184A, SH3RF1, SAXO6, ARHGEF6, LIPG, CD200R1, GLOD4, CCNC, DNAI7, ZNF764, SLC38A5, FAM187B, ARL2, MED30, CENPV, ELAC1, C7orf57,
TMEM14C, MIR711, KCTD21, ADGRF3, SNORD103C, C1orf56, ABL2, DCXR, SYT2, STRA13, SCYL2, SNORD93, CEP85, NAA10, FLI1, BATF2, PI4KB, LRRC25, STK32C, H2AC11, LHPP, RYR1, DCTN5, ANKRD17, MSTN,
PRDM4, CHD6, SIK2, KIF2A, NSUN5, PPP2R2A, VTA1, ERCC3, LIG3, DORIP1, SLC25A5, YWHAB, PHF14, H2BC21, MAP2K1, ATP5MC1, KRAS, C18orf54, ELMOD2, MIR181D, WDR19, ADRM1, F2RL2, SHOX2, MYL12A,
ZNF800, CRISP2, SNORA64, EPM2AIP1, CYP17A1, SAP30, CRTAP, DHX32, CRYZ, SIPA1L3, UTP23, B3GNT4, SH3GL1, TCP11, HIP1R, XPC, SLC39A11, EMSY, PLXNA3, TMEM222, LAPTM4A, ZSCAN2, SPA17, PBK, MRPS26,
KLHL8, RPL12, RBBP9, MYOZ1, BUD23, H4C4, DPP7, EXOSC9, MRPS25, ADAMTS13, JTB, NGFR, SERTAD3, DCAF11, UBE4B, TRPM7, ARMC6, MICAL1, TSSK4, MCRIP1, MICAL3, ABHD4, DSTN, MRPL37, MFAP3,
RECQL5, RRS1, MFSD11, PIK3R6, RNF20, PIH1D2, SFMBT1, TMEM128, DUSP29, TIAL1, EDDM3B, SMIM13, RDH16, RFC1, ABHD12, KATNA1, CFAP276, PLBD2, MOB2, ACSF3, MRPL20, PCCB, FABP5, FFAR1, TTC1,
MRPS17, TRIM59, RAB3IP, COG4, ZNF750, GAB2, METTL21A, NECAP2, CPZ, IL10RA, CLTA, SPIRE2, IGSF8, NOL10, DNASE1L1, PODNL1, NDRG1, TRIM68, DFFB, MRPL48, SAMTOR, PFKFB2, NUMBL, PABIR2, MORN1,
SUPV3L1, S100A14, NSD2, GZMM, MIR129-1, USP1, FCGRT, ACOT2, ABHD1, KCTD2, APEX1, ALOX12B, PKD2L2, SBNO1, MVP, GAPVD1, SLFNL1, PLRG1, QSOX1, STARD3NL, GON4L, PEX7, ZNF622, POLR3K, SFXN3,
SLC2A7, OBI1, IL1R2, CAPZA1, TM4SF5, POLE4, BET1, FARSB, PLP2, DYNC2I2, UBE2L6, CDKL4, RFX3, TOX4, TRAPPC5, EFCAB8, MRPS18A, ABHD18, NME5, ZKSCAN5, TMPRSS12, STX6, PTCH2, IGF2R, TRAK2,
AGAP3, HDC, NOM1, LSM14A, CEP250, OR2T4, SLC39A2, PALB2, ZC3H7A, DNAJC18, SPR, PSMD8, PSMA5, H4C13, NR1D2, RELCH, TMEM167A, MT4, HAAO, ANGEL1, P2RX1, SC5D, SIAE, PIP4K2B, C8orf58,
TMEM151B, ZBTB43, SERF1A, TRMT10B, KLHL20, TMT1A, ADAP2, GOLGA2, RPL3, SH2B3, LIG1, SLCO2A1, TBCD, TMF1, CTNND1, PLAGL1, KISS1R, LRRIQ3, MRM3, NIBAN2, DNAJC12, WDR36, RPS23, KLF10, TOP1MT,
DCK, CFL2, PCMTD2, SLC12A7, RC3H2, NLRC4, HBEGF, UBE2K, DANCR, NOPCHAP1, PAX3, FRS3, ZNF605, COMP, CHD9, ADIPOR2, ZNF664, RPRD1A, COQ5, EMC2, LHFPL5, GBF1, THBS3, CNNM2, HELB,
TTLL12, DBNL, SLC4A7, VAPA, FAP, PPY, OGFRL1, INTS14, YWHAQ, TRPV3, TAPBPL, ZNF2, CRELD1, PIGT, APEX2, OR5K2, ALG1, BBS2, TSEN34, ZNF692, PRX, DBT, TP53, SFXN4, ZNF606,
EPC2, HOMEZ, PYROXD1, UBL3, PDE6H, FASTKD1, VPS28, METTL4, MRPL36, RAPGEF1, MEGF8, ATXN10, CCNB2, TIPE1, BSG, TEX22, CCPG1, IL9R, RWDD2A, ENTPD3, CAPN1, ZCCHC4, CLCA3P, FBXL13, ETFRF1,
GAK, THG1L, GDF15, RGS13, MPRIP, PTPRN, RPTOR, CD80, NRG4, SLC10A1, USP44, MRPS2, C7, INTS10, CAMKV, RTN4, PLCB3, CALML4, ZNF644, PHYH, SRPRB, CSTF1, DAGLA, TIMM13, SLC43A3,
CALM3, TMEM25, ANAPC1, UBR2, TMX4, BLVRB, CHCHD2, PAQR5, ARHGAP30, UBR1, ANO9, CD7, LGALS7, GGACT, PIWIL4, ARL3, RAB3B, SEL1L, CGRRF1, INCENP, LYRM2, ANKRD34A, NFYC, PAK2, B4GALT2,
TRMU, SLC9B2, TMEM119, LRP2BP, APTX, LRRC58, NOTCH4, DLGAP5, PCYOX1L, MAP2K7, REXO4, UBE2W, CBR4, SV2A, TBC1D14, JADE1, KLHL15, CIAO3, MAST1, USP3, POLR3D, FIG4, NINJ2, UBE3A, TREM2,
TP53INP1, RPN2, RB1CC1, RPL22, AREL1, THSD1, MRPS6, MIPEP, PLAA, PPA1, UCK1, TMEM245, RHOV, ACAD9, DDIT3, IP6K1, FJX1, TMED6, GTF2H2, DFFA, FBXO31, ARHGEF39, RPL32, C2orf68, PDCD2L,
ANKS3, NFATC2IP, COX7A1, PCBP2, NUB1, C15orf61, ITGAL, GINM1, TNIP2, CYFIP2, NUMB, ACSS2, IQGAP3, SSU72, CFC1, RPL24, ALG10B, MST1R, AKNAD1, C11orf71, NSMCE4A, CLEC4E, PPDPF, ADAM1B, MTSS2,
TRIM21, GNG7, DESI1, RASL11B, CEP20, ZNF251, LYSET, IDS, DERL2, KLHL33, DNM1L, USP48, KDSR, MLH1, PCCA, CCDC148, ZNF169, PRC1, RUMY1, MYL12B, KBTBD12, CAND1, SNORD61, PDCD6, ACBD7,
DNASE1L2, COL9A2, RAG2, RGS12, CISH, STX4, DNAAF4, PPIH, UFL1, HINT2, HLF, CFAP418, NOP14, PLK4, LILRA6, MFN1, GP9, CUEDC2, SNRNP200, RUNDC1, EIF2A, TPK1, ELF5, NUP85, RNF215,
AGRP, DHDDS, OLFM2, TNFRSF4, CHPT1, PTH2, EZH2, ZSCAN25, IFT122, SART3, USP47, MAGT1, CAPN7, LPCAT4, PRKAR1A, SRXN1, CPSF3, VAC14, IFT57, MBTPS2, RLIG1, AMDHD2, MZT2A, ACTR8, CHMP3,
ACTL6A, CYP4F22, DUT, BNIP1, TMEM50A, EXOSC3, HS3ST6, AGAP2, SMPDL3A, NR0B2, KLHDC1, ACER2, TRAPPC2L, EGR2, PPM1B, DDX59, TPM2, PHAF1, SNORD88A, C11orf24, FYTTD1, IPO7, SLC5A3, LRP12, PREPL,
C1QTNF4, NCOR1, HLCS, TASOR, CAP1, TECTA, MAP4, FN3KRP, MMAA, PTRH1, TIPRL, RPAP3, POLN, EIF4E, BAZ2B, DQX1, MPP1, CGN, RELT, TMPPE, PIGB, QTGAL, ASB6, MACIR, EIF4G3,
MAPKAPK3, POP4, CEP295NL, PIGK, TMBIM6, CCNH, CC2D1A, H3-5, BTNL10P, VRTN, NBEAL1, GANC, RTTN, TYMS, HELZ2, RBM5, MIS18A, KIF17, BACH1, GNA15, ATPAF1, SLC49A4, TARBP1, ANKRD13A, INHBC,
MOGS, GDE1, FA2H, DUSP15, ALG6, PARP4, RAB6A, AFTPH, SEC22A, ERLEC1, PUM2, USP19, TELO2, PIK3CA, BSPRY, UBL7, ASCL4, EXT1, TMEM11, PHC3, TSPYL2, ISG20, MAN2A2, NLRP6, CDK2,
GOLM2, WAS, DUS2, DDT, EIF4EBP3, THADA, DRC12, SNRPB, RAB5B, ACY3, LANCL1, SLC60A2, PNPT1, RBMS1, TEX14, RINT1, BHLHA15, TCF12, IFNAR1, KBTBD8, INCA1, LAMTOR1, COL11A2, FBRSL1, H6PD,
CACFD1, SNORD12, EIF2AK4, POLR1HASP, CPSF6, MRAS, SLFN13, SPMAP2L, PSMD14, NEUROG2, ISCU, POLD2, EXD2, DCBLD2, ACOT1, AQP8, GABRA3, MAP7D1, SNORD66, EIF2AK1, MUC1, CAPNS1, NELFA, BTBD1, ERCC6L2,
TMEM101, CST7, IDH2, TLCD5, ARHGDIA, NUP153, TGM5, CYTH2, TVP23B, LEMD2, RANBP2, INO80B, GSTM1, TUBE1, ITPKC, FKBP7, PMVK, ARHGAP25, GTPBP1, PGAP4, ZEB1, TMEM278, TSKU, ACBD6, ENTPD6,
VPS13A, HPS3, LIN9, CNDP2, MAPT, ANXA11, NUDC, STXBP4, NR5A1, CUTC, HINT3, ST6GALNAC3, RHOBTB3, BGLAP, GLRX2, SNORA30, LIN7B, NPL, IGFBP5, ZNF397, SPINK4, TIMM17B, MAGEB3, GAN, GPX6,
GVINP1, RAB40C, EPOR, IDNK, CELSR1, TMEM107, TMEM263, TIGAR, ADGRE5, EXOC1, TNKS, RPL11, TLE5, CD200R1L, ZMYND15, ELAPOR1, PARG, RNF38, UPK2, IFT74, ZC3H14, NRIP1, PWP2, H2BC27P, TMEM171,
KSR1, GBE1, WDR54, TESMIN, RAB2B, RASGEF1C, GCC1, PPP3CB, SMIM8, CAST, TMEM220, ANXA7, HOXC5, ATG14, PLCG1, FAM149B1, RNPC3, COMMD8, ITGA10, VMA21, DNAJC27, PPM1M, REM2, EEA1, ATCAY,
DOCK6, SPG21, URGCP, RPL18A, CLCN6, MANEA, CPNE3, BORCS5, EEF1AKMT1, TRAF1, RPUSD1, MRPL42, FANCI, USP20, BRI3BP, PDCD10, PKP2, EMC7, SF3B6, PACSIN3, PPARGC1B, GPR150, CTSB, CAPN12, POMK,
MOG, CNTN2, MCTP1, FGFR3, DNAJA1, MIR199B, SH2B1, ZMAT1, GALNS, EIF2AK2, NENF, RBBP6, C1orf74, COQ3, MELTF, SNORD34, SNX9, QRSL1, PHKA1, PKD1L3, MAPK8IP1, TMEM216, PIK3C3, CHD1, CCDC177,
PRDX4, PRKCE, PDXDC1, LZTS1, MSL3, SWSAP1, SMAD2, FOLR1, FCER1G, EXOC7, PPP2R1A, SEPTIN6, GDF11, RRM2B, RGS2, PSMA1, UHMK1, TMEM175, SETD6, DDX55, NAPA, RAMAC, LETM2, IER5, COX5A,
COPRS, PLSCR5, OTUD3, NAPG, MYL4, FITM2, MLLT1, PPID, PCDH7, PLXNB1, ERGIC3, LRCOL1, ACAD11, ABHD17A, FBXO6, CYP4F2, CCNO, CCNQP1, ZNF205, RPS27L, CDK5R1, GNL2, PRKX, TSN, ZNF212,
FAM199X, RSPH3, ERF, SOAT1, COCH, ATL3, APOBR, SLC19A2, GSC2, SLC39A4, DNAJC11, METTL25B, SIT1, RAD21, IPO13, SNCG, VGLL4, TMEM80, CHLSN, SLC23A2, FBRS, STX8, HAUS5, DPH1, DOCK4,
ANKRD6, LIMK1, USP39, FIRRM, ST8SIA4, PDGFB, WDR82, KCTD13, VPS41, NUDT16L1, CHP1, MIR486-1, BRAT1, RASAL2, TBCE, CTNS, CARF, PTER, CENPO, USP45, PPP4R3A, PTPRU, KDM3B, SUV39H2, MED18,
ARL4A, SPNS2, SESN3, QNG1, HIPK4, LOC100505767, TMED3, MYO6, ZNF442, USP33, UFC1, SMO, CHMP4B, KLHL7, YTHDC2, CHCT1, PREB, ATP6V1C1, BRAF, U2AF1, PLIN5, E2F3, AGPAT3, KMT5A, HACL1,
CR1L, SNRPF, AP2M1, CNEP1R1, KLC3, SUFU, DARS2, PLEKHM1, DLEU7, TWF1, NDUFS4, MCRIP2, DDA1, CARD9, SYCN, NCCRP1, MRPS15, PEX11B, RBMX2, CCDC174, ZNF726, TARS1, C1orf50, CEP350, VWA1,
GDPD5, KIF1B, NUP58, CWC15, DDX10, SNORD71, NOXA1, MLXIP, SGK1, APOA1, EFCAB10, BLVRA, HNRNPH3, SUSD2, PSMG4, RPS6, CSNK1G3, FKBP4, CLCC1, SECISBP2L, MRTFB, NFE2, ACSL1, ZFP41, METTL3,
DNAH1, STRN4, LIN54, ORAI1, CRIPT, GPR157, EDC3, POLR1H, PDRG1, PARN, YTHDF1, MYBBP1A, DHX29, MKS1, TMEM190, SIAH1, CCDC24, EBF1, TMEM158, SLC25A46, NR3C1, SLC26A6, CNIH4, RPIA, CIP2A,
VRK2, INTS15, FOXA1, H1-4, RIGI, NEK3, TMEM120A, MON2, TEX10, MIS18BP1, AGK, TUBGCP5, IFIT1, ING3, GP5, AVPI1, EIF3C, ALAS1, PLCB2, EI24, NT5C, PRSS41, OAT, GRIPAP1, SLC26A1,
TULP4, MIR132, IFT172, PRSS33, C2orf69, NHERF2, ZBTB17, TIMM17A, GPR179, PUS3, CDK10, GUCA2A, MIR92A1, SRSF9, COTL1, MIR186, PLEKHF1, TMX3, STKLD1, NCF4, YARS2, TICAM2, MRPL17, MLF2, SLC75A1,
FAM174C, SMCO1, ANKRD13B, SNHG11, NOTUM, PDZD11, UFSP2, ERLIN2, EBAG9, APH1B, WEE1, MOCS2, ARTN, NFE2L2, NKRF, FHOD3, SLC44A1, SMC5, IKZF5, PDCD4, PRPF40B, BCAM, FBXW8, LMLN, MUL1,
PITX3, SCPEP1, BNIP2, SEMA4A, MTFP1, BOD1, GLTPD2, STAB1, RPL35A, C2, ELAVL3, FBXL19, GPX7, TAF2, APOO, TMEM74, APPL2, RRP1B, SETD7, ADGRE1, PIP4P2, GLMN, OGFOD3, ZBTB6, MTMR3,
SLTM, ATP7A, LACTB, LRRC20, KANSL3, UVRAG, NOS3, SNORA17B, CARS2, EEF1AKMT2, IRX5, NDFIP2, SLC16A5, AARS2, CENPI, SNAPC3, ATF7, SPATS1, BTK, RCN2, PDSS1, ZNF260, ZNF382, RXYLT1, CCDC17,
NIFK, SAG, LRIG1, CDPF1, MATK, MIRLET7E, PTPMT1, CFAP126, TTC4, MAGED1, SLC44A4, SUCO, MUTYH, NUDT13, ELF3, TIGD2, TMEM139, AGBL2, ZC2HC1A, NYAP1, TTC5, STRAP, LINS1, GMFB, DPM3,
INPP5A, GRAMD1C, DEGS1, HPS1, FLT3, CHRNG, SH3BP2, PLIN3, RBFOX2, ODF2, KIAA0930, ACTR6, ZHX2, B3GNT1, TNFSF14, PCMT1, SKP2, PRR19, OCIAD2, MEIS1, PSMG1, PRG2, HRH4, ABCA2, SIGMAR1,
SPRED3, LRRC23, STXBP5, TLCD3A, EVA1B, TUBB, IVNS1ABP, IQCF5, RHOBTB2, MPV17, TMEM39B, ZNF467, FASTKD2, CDC23, PON2, TAX1BP3, MSTO1, MRS2, ZDHHC9, RPP21, ZDHHC23, SYT8, MYO3B, CWC27, KCNK5,
TF, KCNRG, LTN1, FAAP20, SUCLG1, PPARD, ATP5MC3, RAB7B, FAM76B, MYOG, TM2D2, CFAP97, PLXND1, INTS1, DZANK1, VWA8, THEMIS, AIFM1, RBM33, SNX33, SLC11A2, AP2A1, PDCD5, TGFB1I1, MIR92B,
IDI1, HIF1AN, FUBP3, NHLRC4, TCTN3, ADAR, DLAT, BCL2, NDUFA8, SNX15, SLC22A5, RUFY2, HES1, C1GALT1, COMMD1, NTHL1, PGAM5, DNAJC19, SLC9A6, PARPBP, CPEB4, CZIB, ABTB1, SMARCA5, MIR301A,
BRAP, RALA, SOX8, COASY, MARVELD2, GATB, NCOA7, TMED4, CLCA1, ELOVL6, CLN5, MZF1, NRDC, RASSF5, RAB5C, CMC2, PIGX, NRXN2, ROBO3, FAM185A, GCAT, CASS4, CEMIP2, SNHG6, DEFB1,
PRPF6, LSM14B, OXCT1, VPS8, EMC6, SERP1, HK3, B3GNT8, ADAP1, SDC1, CLEC16A, TMEM131L, ATXN7L3B, MIR744, SCGB1C1, PSMD10, LTBP2, SOAT2, DLL1, SP9, TULP2, ICAM2, PXMP2, CCDC186, PTPN21,
EXOSC4, DHX34, RCHY1, RORC, ART5, TRIM33, FKBP14, MED14, PSMC3IP, GAL3ST3, TRIM17, PLAC1, RPAP1, ACER3, HBQ1, FMR1, PPP2CB, TTLL6, NDUFV3, SEPHS1, PFAS, ACADSB, KLHDC10, ATAD2B, IMPDH1,
ARIH1, TPM3, MEA1, MAD2L2, MATN1, DIP2A, NCEH1, TRIM28, ATP8A1, ABCC6, TTC3, SIAH2, PPP2R5D, GOLPH3L, PRDM11, ERAP1, IGDCC4, JAK1, ANKS1A, TAP2, LACTB2, INO80, COG3, PKLR, KIFC1,
DUSP3, APBA3, ADCK2, CLRN3, SLC66A1, GTSE1, OTUD6B, SLC22A4, DCUN1D1, LRP10, NYNRIN, COQ8A, CEP41, CARS1, DNAL4, DNAH2, LRPAP1, ATR, SPRING1, NIPAL3, ERMP1, GPSM3, SNRPC, WWOX, ZNF639,
AP2B1, NSMCE3, SKIC8, HAMP, CXCL5, CEP135, OVCA2, ARL6IP1, SLC37A3, MRPL41, TMEM267, CCDC92, RNF114, TMOD3, NDRG2, PRKCSH, SANBR, TOMM5, MAGIX, EHD4, GLS, RASGRP4, CA5B, MAP1LC3A, RTRAF,
HGFAC, KLHL9, WRNIP1, POP7, MTERF3, ZNF407, GDA, WRN, TMEM150A, SNAPC1, MRPS31, HACL2, TP73, GABRR3, HSF5, ATP6V1B2, ACCS, COIL, PRND, SQLE, GPN2, ARL4D, DHX8, PEDS1, ACAD8,
FANCD2OS, TMEM81, HSD11B2, CDC42, ANKMY1, AKAP8, RUFY3, TBX6, PTS, UTP14C, FAM25C, ZNF569, RMDN1, ZDHHC6, DES, CDK13, RALGPS1, ZNHIT1, TP53BP2, TAF5, IPO5, ULK4, NICN1, DPH3, PPP1R1B,
NMI, PPP1R21, LAGE3, OSGEP, HSPB7, SNORA26, PDGFRA, GPR160, NONO, GOSR1, HRC, TMTC4, ZFP30, EZR, CHCHD6, TLR9, NDUFA1, SMN1, MAD2L1, MTIF2, OIP5, DBP, ACSL3, SSC4D, TTC27,
UEVLD, TENT5A, ZSWIM8, IFTAP, CCDC87, SLC35D4, TMED5, SNORD83B, TMEM88, SLC35B4, NDRG4, PROX2, BAP1, STMN3, BIK, PGAP6, PGF, CENPW, SPATA24, HCRT, DAD1, TMCC1, CBLIF, XAF1, KCTD18,
RBPMS2, RERE, MIR17HG, FAABTP, POM121, RGS1, NOCT, SRP68, REEP1, SRRM2, ARFGEF2, ZC3H7B, CTU1, ISOC1, HIVEP3, LRRC45, RTN2, POLR1E, ERBB3, CD2AP, TMEM255A, PFKFB1, POU2F2, CCAR1, LOC646862,
MIR365A, TPP1, MRPL12, PLEKHH3, HLA-E, MBOAT7, SNORD91A, ZBTB42, RAPGEFL1, MMAB, WARS2, TSG101, LOC730159, SLC35A3, DECR2, RCOR3, LRRC49, RNF141, CHCHD5, HERC3, FZD9, CFAP44, WARS1, PARP14, MSH2,
PTRH2, KIZ, CNOT1, MAP2K4, ZNF559-ZNF177, TOE1, ECT2L, TGOLN2, CORO7, PTGES3, FUOM, SERAC1, CNNM1, WDR75, FAM178B, NAGS, FBXO21, C16orf46, USP22, IRF6, ITGB4, DNAJB6, NSUN3, SCAMP3, PMEL,
XRCC2, GINS3, EPOP, MCFD2, SMTNL1, C6orf120, FGF18, SEC61G, SLC4A1, EYA3, SMYD3, GRN, DOP1A, PLD2, TSNAX, MID1IP1, HDAC6, TMEM33, ZPBP, LRTOMT, LHX1, TFIP11, CCNJ, FLNC, PELI3,
ISYNA1, EVI5, IQCF3, CMA1, NEMP1, NCF2, SENP5, SGPP1, IMP3, R3HDM4, ATPSCKMT, COMMD9, PRRT1, NEK4, FN3K, CANX, ACAT1, SPDL1, GBP2, KBTBD2, LITAF, CDIPT, CCDC138, AP3D1, UOX,
IFT22, TMEM64, CCDC66, BRME1, ST6GALNAC4, LEFTY1, ZNF329, MILR1, PEX3, DYNLT2B, RSPO2, PHF6, PKP4, NDUFAF7, POLR1G, GNA12, RFESD, ATAD2, ZNF717, REX1BD, SLC17A9, IL5RA, OPN3, ACAA2, SLC31A2,
SLC25A15, NEAT1, NRN1L, BRD3, FKBPL, MS4A3, MMP23B, PDCL, PPWD1, DPPA2, HELLS, THRAP3, SINHCAF, TMEM123, BIN3, RCAN3, SH2D2A, OSBPL2, ELAC2, RAB42, C20orf173, HSPA14, TRPV5, XPA, THEM4,
NPNT, COX17, AP5S1, NUMA1, MAP1LC3B, STRN, MIR194-2, PTGES3L, TIMM23, MECR, UGGT1, ACSBG2, NGEF, NECTIN2, DNAJB9, TMEM248, NEDD1, DHX40, RNU12, RAB8B, TAF1, C4orf33, TINAGL1, NWD1, DENND2D,
TMC8, MTR, RAB3IL1, CLIP1, PACRG, AGL, EPS15, URB1, NABP2, TMEM41B, SMAD6, PYROXD2, TMEM87A, TNRC6A, FGF2, KCNN3, C2CD2, TP53INP2, RASL12, MIR152, RAB12, TAP1, SYNPO2L, ZNF438, CENPL,
CDC42BPA, ZNG1A, USE1, OR2W1, CYB5R4, NPC2, TRIP10, RABEPK, MYO5A, TMEM39A, CHRNA10, IFT52, SSC5D, PCF11, PNISR, RPL34, SMURF1, METTL18, UBXN1, KBTBD7, KCNAB3, TMEM52, NPR2, PCTP, MBTPS1,
TADA2B, CENPA, ROGDI, MBD6, TTC38, NFYB, TMEM8B, MAP4K5, FOLR2, DNAAF5, MLLT6, CDNF, CERS5, MTMR11, TFB1M, NUDT8, ELOVL7, GRM8, NXN, URI1, TBC1D12, SYT5, IRGQ, NHLH1, MIR542,
KIAA2013, CD248, RHPN2, PTMS, TRMT61B, SPATA17, TMEM143, TOMM34, MMP17, CWC22, PIM3, IL3RA, TRPC4AP, STRIP2, EIF3J, SNX29, RAP2A, RPL30, MBLAC2, MAPK7, RNASEH1, RALGAPA2, IL17RC, MBOAT4, DUSP7,
RNF187, CETN3, GFAP, ALOX15, ZNF275, ATP9B, XPO7, OAS3, CFAP206, RRAD, TTC7B, SH3KBP1, ZNF189, GTF2A1, MERTK, DCUN1D3, DGUOK, GPAA1, BMP8A, PGBD1, ZFP62, CYS1, RNGTT, KBTBD6, MIR9-1,
BLOC1S1, MRGPRE, MXD1, INTS8, OTX1, ZNF689, PXT1, CRK, MRPS21, SNORC, DRC3, GP1BA, CDHR5, APPBP2, CLIP3, ASH1L, TCEAL5, SNX13, CACNG1, IL10RB, ATF1, GTF2IRD2, SLC33A2, WDTC1, TRMT11,
ACP5, DEAF1, CLCN5, MORN5, FHL3, SIK1, FAM169A, SIX5, FCSK, FAHD2A, CAMKK2, STX18, RAB27A, ZCCHC7, C8orf82, USP14, FTO, DLL4, AVEN, DNAJC2, ZNF346, SND1, ZCWPW1, KIAA0319L, LAMC1,
SLC25A42, MTX2, COX6C, COG2, PLPP6, DDX1, C8orf76, CLK1, TUBGCP6, EPM2A, ZNF780A, NAE1, DDX52, CCNG1, HIBCH, PHKA2, CENPF, N4BP1, PICALM, RBPMS, PRMT2, ZNF277, SEC24C, RASA4, CXCL2,
R3HDM2, TIMM22, HDHD2, NUP35, TNK1, NDUFAF2, SOX17, SEC22B, AGO1, PTPRA, TCEAL9, NDUFB4, HIKESHI, DDX21, SSX2IP, SARS1, HSD17B10, CREB3L1, ABCA17P, SVOP, WDR11, SGCG, TUT7, ECI2, KLHDC4,
SLC67A1, SPNS1, TGIF1, CDC123, WIZ, RUSC1, HES6, CMTR1, UBA5, SFMBT2, L3MBTL1, SLC25A34, CAMSAP1, YBX3, LEPROT, PRELID3B, BRMS1L, FGL1, UNC5CL, PPCDC, GPR108, SLC4A2, CTPS2, CYP27A1, CTBS,
PDF, MYH7B, STAT1, PGPEP1, UTP3, JAGN1, GOSR2, DHRS7, PNPLA6, NKX2-6, THAP7, SERPINB9, MTCH1, CSRP1, ACYP2, KCNG3, ANKRD9, CCDC28A, TAF1B, PEPD, GINS2, PNPO, MBLAC1, ETV5, ANKLE2,
DPP4, LRFN4, HINT1, ATP2A2, TMEM63A, ODAD3, DGLUCY, SEMA3B, MAPKBP1, HDAC5, HS1BP3, CCDC74A, PI4K2A, KIF3B, SF3B5, SLFN12L, DIO1, PLEKHA6, THOC1, FNBP4, CSF2RA, PPARA, ZNF18, NT5C3B, FAM120C,
SUN3, SNORD57, MTHFR, CPLANE2, DCAF7, COPS8, SHCBP1L, CEP43, AKT2, CHUK, ADA, SLC12A4, ZNF710, EXO5, ABCF2, CCDC77, FANCC, COMMD10, TNIP3, APOBEC1, SNORD32A, MCM5, SYNGR4, FNDC5, PRR14,
POC1A, PRSS36, LTA4H, GRK4, PTGDR2, PBX3, IL6ST, SNORA20, GLYCTK, RTBDN, WWP1, FAIM, SYT3, MKRN3, MYO7A, LRRC15, TIGD3, TRIM3, PPP1R12B, BIRC6, CENPK, SCARNA6, SLC12A6, STOM, TPR,
MTMR14, PCDH1, NDUFB3, SYP
